Panel: Intellectual disability syndromic and non-syndromic (part 4 of 10)
Species: Homo sapiens
Database: PanelApp Australia gene panels (green: diagnostic grade; amber: borderline; red: low evidence)
Description: This panel was created by merging the ID panels used by Genetic Health Queensland and by the Victorian Clinical Genetics Services. Discrepant gene classifications reviewed and resolved by Chirag Patel and Zornitza Stark. This is a consensus panel used by VCGS, GHQ and RMH. This panel has been compared against the Genomics England PanelApp Intellectual Disability panel, and all discrepancies have been resolved, with reciprocal reviews provided to Genomics England, 11/3/2020.
Parent terms: is a Neurology and neurodevelopmental disorders

Genes on the panel, continued:
- SACS: amber, (biallelic; Spastic ataxia, Charlevoix-Saguenay type, MIM# 270550) PMID:28843771 PMID:20876471
- RMRP: amber, (biallelic; Anauxetic dysplasia 1, MIM#607095)
- IGF1: green, (both monoallelic and biallelic; Growth retardation with deafness and mental retardation due to IGF1 deficiency, MIM # 608747) PMID:8857020 PMID:15769976
- PDGFB: red, (monoallelic; Basal ganglia calcification, idiopathic, 5, MIM#615483)
- GNB5: green, (biallelic; gnb5-related intellectual disability-cardiac arrhythmia syndrome MONDO:0014953; Lodder-Merla syndrome, type 1, with impaired intellectual development and cardia) PMID:27523599 PMID:27677260
- HCN1: green, (monoallelic; Developmental and epileptic encephalopathy 24, MIM# 615871; Generalized epilepsy with febrile seizures plus, type 10, MIM# 618482) PMID:24747641 PMID:30351409
- ADD3: green, (biallelic; Cerebral palsy, spastic quadriplegic, 3, MIM#617008) PMID:29768408 PMID:23836506
- KIF5C: green, (monoallelic; Cortical dysplasia, complex, with other brain malformations 2, MIM# 615282) PMID:23603762 PMID:23033978
- UBAP2L: green, (monoallelic; Neurodevelopmental disorder with impaired language, behavioral abnormalities, and dysmorphic facies, MIM# 620494; Delayed speech and language development) PMID:35977029
- SPEG: red, (biallelic; Centronuclear myopathy 5; OMIM #615959)
- PEX14: green, (both monoallelic and biallelic (but biallelic mutations cause a more severe disease form); Peroxisome biogenesis disorder 13A (Zellweger) MIM#614887; peroxisome biogenesis disorder due to PEX14 defect MONDO:0100268) PMID:37493040 PMID:20301621
- KDM6B: green, (monoallelic; Intellectual disability) PMID:31124279
- ADAM22: green, (biallelic; Developmental and epileptic encephalopathy 61 (MIM#617933)) PMID:27066583 PMID:30237576
- CTR9: green, (monoallelic; Neurodevelopmental disorder (MONDO:0700092), CTR9-related) PMID:35717577
- TANC2: green, (monoallelic; Intellectual disability; autism)
- NEUROD2: green, (monoallelic; Epileptic encephalopathy, early infantile, 72, MIM# 618374; Intellectual disability) PMID:33438828 PMID:30323019
- KCTD7: green, (biallelic; progressive myoclonus epilepsy MONDO:0020074; Epilepsy, progressive myoclonic 3, with or without intracellular inclusions (MIM#611726)) PMID:30295347 PMID:31197948
- KIDINS220: green, (monoallelic; Spastic paraplegia, intellectual disability, nystagmus, and obesity, MIM# 617296; MONDO:0015007) PMID:27005418 PMID:29667355
- IFT172: green, (biallelic; Bardet-Biedl syndrome MONDO:0015229) PMID:24290075 PMID:26763875
- PPIL1: green, (biallelic; Pontocerebellar hypoplasia, type 14, MIM# 619301; microcephaly) PMID:33220177
- NAA30: red, (monoallelic; neurodevelopmental disorder, MONDO:0700092, NAA30-related)
- CACNA1I: green, (monoallelic; Neurodevelopmental disorder with variable intellectual disability and speech impairment, with or without seizures (NEDISS), MIM#620114) PMID:33704440
- RASA1: red, (monoallelic)
- ACTB: green, (monoallelic; Baraitser-Winter syndrome 1, MIM# 243310; Thrombocytopenia 8, with dysmorphic features and developmental delay, MIM# 620475) PMID:29220674
- SYN1: green, (x-linked; X-linked complex neurodevelopmental disorder MONDO:0100148; epilepsy, X-linked 1, with variable learning disabilities and behavior disorders MONDO:0010339)
- GUSB (glucuronidase beta): green, (biallelic; Mucopolysaccharidosis VII, MIM# 253220; MONDO:0009662)
- SEMA3E (semaphorin 3E): amber, (monoallelic; CHARGE syndrome, MIM#214800) PMID:15235037 PMID:31691538
- OTUD7A: green, (biallelic; Neurodevelopmental disorder with hypotonia and seizures, MIM# 620790) PMID:31997314 PMID:29395075
- ATAD2B: amber, (biallelic; neurodevelopmental disorder MONDO:0700092, ATAD2B-related) PMID:39313616
- PPFIBP1: green, (biallelic; Neurodevelopmental disorder with seizures, microcephaly, and brain abnormalities, MIM# 620024) PMID:35830857
- RECQL4: red, (biallelic; Baller-Gerold syndrome, MIM#218600; RAPADILINO syndrome, MIM#266280)
- KCNH1: green, (monoallelic; Temple-Baraitser syndrome, OMIM:611816; Zimmermann-Laband syndrome 1, OMIM:135500) PMID:33811134
- KDM5B: green, (both monoallelic and biallelic (but biallelic mutations cause a more severe disease form); Mental retardation, autosomal recessive 65 MIM#618109; Neurodevelopmental disorder (MONDO#0700092), KDM5B-related, autosomal dominant) PMID:29276005 PMID:30217758
- TACO1: amber, (biallelic; Mitochondrial complex IV deficiency; OMIM #220110) PMID:20727754
- C19orf12: red, (both monoallelic and biallelic; Neurodegeneration with brain iron accumulation 4, MIM#614298)
- LMBRD2: green, (monoallelic; Developmental delay with variable neurologic and brain abnormalities, MIM# 619694; Global developmental delay) PMID:32820033
- LRP5: red, (both monoallelic and biallelic; Exudative vitreoretinopathy 4, MIM# 601813; Hyperostosis, endosteal, MIM# 144750)
- MED25: green, (biallelic; Basel-Vanagait-Smirin-Yosef syndrome, MIM# 616449; Congenital cataract-microcephaly-naevus flammeus syndrome MONDO:0014643) PMID:25792360 PMID:32816121
- SPRTN: red, (biallelic; Ruijs-Aalfs syndrome, MIM# 616200) PMID:25261934
- RNF2: green, (monoallelic; Lou-Schoch-Yamamoto syndrome , MIM#619460; epilepsy) PMID:33864376
- DHFR: green, (biallelic; Megaloblastic anemia due to dihydrofolate reductase deficiency, MIM# 613839) PMID:21310276 PMID:21310277
- SNIP1: amber, (biallelic; Psychomotor retardation, epilepsy, and craniofacial dysmorphism, MIM# 614501) PMID:22279524 PMID:34570759
- TP73: green, (biallelic; Ciliary dyskinesia, primary, 47, and lissencephaly, MIM#619466; Intellectual disability) PMID:31130284 PMID:34077761
- TCEAL1: green, (x-linked; Neurodevelopmental disorder with gait disturbance, dysmorphic facies and behavioral abnormalities, X-linked, MIM# 301094)
- TRAIP: green, (biallelic; Seckel syndrome 9, MIM#616777) PMID:26595769
- BBOX1: amber, (biallelic; Carnitine deficiency, MONDO:0017716, BBOX1-related) PMID:41022783
- GLYAT (glycine-N-acyltransferase): red, (biallelic; Neurodevelopmental disorder, MONDO:0700092, GLYAT-related) PMID:40747359
- ISCA1: green, (biallelic; Multiple mitochondrial dysfunctions syndrome 5, MIM#	617613) PMID:28356563 PMID:32092383
- PTPRD: amber, (monoallelic; Neurodevelopmental disorder, MONDO:0700092, PTPRD related) PMID:37056996 PMID:31088393
- CDK5RAP2 (CDK5 regulatory subunit associated protein 2): green, (biallelic; Microcephaly 3, primary, autosomal recessive, MIM# 604804; MONDO:0011488) PMID:15793586 PMID:22887808
- STX1B: green, (monoallelic; Generalized epilepsy with febrile seizures plus, type 9, MIM# 616172) PMID:25362483 PMID:33677401
- NDUFS2: amber, (biallelic; Mitochondrial complex I deficiency, nuclear type 6, MIM#618228) PMID:11220739 PMID:31411514
- EHMT1: green, (monoallelic; Kleefstra syndrome 1, MIM# 610253; MONDO:0027407) PMID:16826528 PMID:19264732
- PET100: green, (biallelic; Mitochondrial complex IV deficiency, nuclear type 12, MIM# 619055) PMID:24462369 PMID:25293719
- RANBP2: red, (monoallelic; Encephalopathy, acute, infection-induced, 3, susceptibility to, MIM# 608033)
- HNMT: green, (biallelic; Mental retardation, autosomal recessive 51, MIM#616739) PMID:26206890 PMID:30744146
- GCH1: green, (biallelic; GTP cyclohydrolase I deficiency with hyperphenylalaninemia MONDO:0100186) PMID:22473768 PMID:7869202
- TOP2B (DNA topoisomerase II beta): green, (monoallelic; Intellectual disability (MONDO:0001071), TOP2B-related; B-cell immunodeficiency, distal limb anomalies, and urogenital malformations	MIM#609296) PMID:31953910 PMID:28343847
- PHACTR4: amber, (monoallelic; Syndromic disease, MONDO:0002254, PHACTR4-related) PMID:40012205
- SEPSECS (Sep (O-phosphoserine) tRNA:Sec (selenocysteine) tRNA synthase): green, (biallelic; Pontocerebellar hypoplasia type 2D, MIM#613811) PMID:12920088 PMID:25044680
- SMAD4: green, (monoallelic; Myhre syndrome MIM#139210) PMID:9843046 PMID:22243968
- MT-TR: green, (mitochondrial; mitochondrial disease (MONDO:0044970), MT-TR-related) PMID:15286228 PMID:17588757
- PDGFRB: green, (monoallelic; Kosaki overgrowth syndrome MIM#616592) PMID:31710779 PMID:35221873
- COX11: green, (biallelic; Mitochondrial disease (MONDO:0044970), COX11-related) PMID:36030551
- ACADS: amber, (biallelic; Acyl-CoA dehydrogenase, short-chain, deficiency of, MIM# 201470)
- SLC27A3: red, (biallelic; Inherited neurodegenerative disorder, MONDO:0024237, SLC27A3-related)
- SKOR2: green, (biallelic; Valence-Farazi cerebellar ataxia syndrome, MIM# 621386) PMID:40890458 PMID:29997391
- CDH15: red, (monoallelic; Mental retardation, autosomal dominant 3 MIM#612580) PMID:19012874 PMID:12052883
- WNK3: green, (x-linked; Prieto syndrome, MIM# 309610) PMID:35678782
- COX20 (cytochrome c oxidase assembly factor COX20): amber, (biallelic; Mitochondrial complex IV deficiency, MIM#220110) PMID:31079202 PMID:30656193
- GABRA1: green, (monoallelic; Epileptic encephalopathy, early infantile, 19 615744; Rett syndrome) PMID:11992121 PMID:21714819
- SOX6: green, (monoallelic; ADHD; Craniosynostosis) PMID:32442410
- EXOSC8: green, (biallelic; Pontocerebellar hypoplasia, type 1C, MIM#616081) PMID:24989451 PMID:29656927
- HESX1: green, (both monoallelic and biallelic; septooptic dysplasia MONDO:0008428, Pituitary hormone deficiency, combined, 5 MONDO:0013099) PMID:19623216 PMID:30888394
- HTT: amber, (biallelic; Lopes-Maciel-Rodan syndrome, 617435; LOMARS) PMID:26740508 PMID:27329733
- ASAP2: amber, (both monoallelic and biallelic; Neurodevelopmental disorder, MONDO:0700092, ASAP2-related) PMID:40770811 PMID:28191890
- FOXP1: green, (monoallelic; Mental retardation with language impairment and with or without autistic features, MIM# 613670) PMID:26633542 PMID:28741757
- MRAS: green, (monoallelic; Noonan syndrome 11 - MIM#618499)
- MARK4: red, (monoallelic; Neurodevelopmental disorder (MONDO:0700092), MARK4-related)
- MED13: green, (monoallelic; Intellectual developmental disorder 61, MIM# 618009) PMID:29740699
- DPH5: green, (biallelic; Neurodevelopmental disorder with short stature, prominent forehead, and feeding difficulties	620070)
- TREX1: green, (both monoallelic and biallelic; Aicardi-Goutieres syndrome MONDO:0018866) PMID:25604658 PMID:16845398
- TARS2: green, (biallelic; Combined oxidative phosphorylation deficiency 21, MIM# 615918; Epilepsy) PMID:33153448 PMID:24827421
- ARHGEF9: green, (x-linked; Developmental and epileptic encephalopathy 8, MIM# 300607) PMID:31942680 PMID:30048823
- RBPJ: red, (unknown; Adams-Oliver syndrome 3, MIM#614814) PMID:22883147 PMID:29924900
- GMPPA: green, (biallelic; alacrima, achalasia, and intellectual disability syndrome MONDO:0014219) PMID:31898852 PMID:35607266
- PGK1: green, (x-linked; Phosphoglycerate kinase 1 deficiency, MIM# 300653; MONDO:0010392)
- TMEM147: green, (biallelic; Neurodevelopmental disorder with facial dysmorphism, absent language, and pseudo-Pelger-Huet anomaly, MIM# 620075)
- GRM1: green, (biallelic; autosomal recessive spinocerebellar ataxia 13 MONDO:0013905) PMID:26308914 PMID:22901947
- UBR5: green, (monoallelic; Neurodevelopmental disorder with speech delay and behavioral abnormalities, MIM# 621372) PMID:39721588
- TG: red, (biallelic; Thyroid dyshormonogenesis 3; OMIM #274700)
- DLG3: green, (x-linked; Intellectual developmental disorder, X-linked 90 MIM#300850) PMID:28777483 PMID:24721225
- BRPF1 (bromodomain and PHD finger containing 1): green, (monoallelic; Intellectual developmental disorder with dysmorphic facies and ptosis, MIM# 617333; MONDO:0015022) PMID:27939640 PMID:27939639
- ELOVL4: green, (biallelic; congenital ichthyosis-intellectual disability-spastic quadriplegia syndrome MONDO:0013760) PMID:37592902
- PLK4: green, (biallelic; Microcephaly and chorioretinopathy, autosomal recessive, 2, MIM# 616171) PMID:25344692 PMID:25320347
- SPINK5: red, (biallelic; Netherton syndrome; OMIM #256500)
- SLC2A2: amber, (biallelic; Fanconi-Bickel syndrome, MIM# 227810)
- SYNE2: red, (biallelic; Neurodevelopmental disorder, MONDO:0700092, SYNE2 related) PMID:34573277
- PHF5A: green, (monoallelic; Neurodevelopmental disorder (MONDO#0700092), PHF5A-related)
- WDR83OS: green, (biallelic; Neurodevelopmental disorder with variable familial hypercholanemia, MIM# 621016) PMID:39471804 PMID:30250217
- SIX3: green, (monoallelic; Holoprosencephaly 2, autosomal dominant, MIM#157170) PMID:20531442 PMID:19346217
- SYNJ1: green, (biallelic; Developmental and epileptic encephalopathy 53, MIM# 617389) PMID:32435303 PMID:27435091
- FRMPD4: green, (x-linked; Mental retardation, X-linked 104, MIM#300983) PMID:25644381 PMID:29267967
- ATP2B3: green, (unknown; Spinocerebellar ataxia, X-linked 1, MIM#302500) PMID:22912398 PMID:27653636
- EEF1A2: green, (monoallelic; Mental retardation, autosomal dominant 38, MIM# 616393; MONDO:0014617) PMID:24697219 PMID:32196822
- NIN: red, (biallelic; Seckel syndrome 7, MIM#614851) PMID:22933543
- ADD1: amber, (both monoallelic and biallelic (but biallelic mutations cause a more severe disease form); Neurodevelopmental disorder MONDO:0700092, ADD1-related; Intellectual disability, corpus callosum dysgenesis, and ventriculomegaly)
- LRRC32: amber, (biallelic; Cleft palate, proliferative retinopathy, and developmental delay (CPPRDD) syndrome, MIM# 619074) PMID:30976112 PMID:41041957
- ALDH18A1: green, (both monoallelic and biallelic; Spastic paraplegia 9B, autosomal recessive, MIM# 616586)
- B9D1: green, (biallelic; Ciliopathy, MONDO:0005308, B9D1-related) PMID:24886560 PMID:21493627
- SLC39A14: green, (biallelic; Hypermanganesemia with dystonia 2 (MIM# 617013)) PMID:27231142 PMID:29685658
- ATP10A: red, (monoallelic) PMID:31696658
- AGL: red, (biallelic; Glycogen storage disease IIIa, MIM# 232400)
- PEX26: green, (biallelic; Peroxisome biogenesis disorder 7A (Zellweger) MIM#614872; Peroxisome biogenesis disorder 7B MIM614873) PMID:20301621
- NDP (norrin cystine knot growth factor NDP): green, (x-linked; Norrie disease MONDO:0010691)
- TANGO2: green, (biallelic; Metabolic encephalomyopathic crises, recurrent, with rhabdomyolysis, cardiac arrhythmias, and neurodegeneration, MIM#	616878; metabolic encephalomyopathic crise) PMID:29369572
- PRPF19: green, (monoallelic; Neurodevelopmental disorder (MONDO:0700092), PRPF19-related) PMID:37962958
- TGFBR2: red, (monoallelic; Loeys-Dietz syndrome 2; OMIM #610168)
- HDAC8: green, (x-linked; Cornelia de Lange syndrome 5, MIM# 300882) PMID:30614194 PMID:24403048
- GATM: green, (biallelic; Cerebral creatine deficiency syndrome 3, MIM# 612718) PMID:12468279 PMID:20682460
- WDPCP: green, (biallelic; Bardet-Biedl syndrome 15, MIM# 615992; OFD) PMID:20671153 PMID:25427950
- RARS1: green, (biallelic; Leukodystrophy, hypomyelinating, 9 MIM# 616140) PMID:31814314
- AP4S1: green, (biallelic; Spastic paraplegia 52, autosomal recessive, MIM# 614067) PMID:21620353 PMID:25552650
- FLNA: green, (x-linked; Heterotopia, periventricular, 1, MIM#	300049)
- CYB5R3: green, (biallelic; Methemoglobinemia MONDO:0001117) PMID:38303731
- ABAT: green, (biallelic; GABA-transaminase deficiency, MIM#613163) PMID:10407778 PMID:20052547
- RNU4ATAC (RNA, U4atac small nuclear): green, (biallelic; Microcephalic osteodysplastic primordial dwarfism, type I, MIM#210710; Roifman syndrome, MIM#616651)
- LHX2: green, (monoallelic; Neurodevelopmental disorder (MONDO: 0700092))
- RNF13: green, (monoallelic; Epileptic encephalopathy, early infantile, 73	618379) PMID:30595371
- SPTBN1: green, (monoallelic; Developmental delay, impaired speech, and behavioural abnormalities, MIM# 619475)
- TSEN34: red, (biallelic; Pontocerebellar hypoplasia type 2C, MIM# 612390) PMID:18711368
- DENND2B: green, (monoallelic; Neurodevelopmental disorder (MONDO:0700092), DENND2B-related) PMID:40717498
- SLC25A15: green, (biallelic; Hyperornithinemia-hyperammonemia-homocitrullinemia syndrome, MIM#238970) PMID:18978333 PMID:25874378
- BCAP31: green, (x-linked; Deafness, dystonia, and cerebral hypomyelination, MIM# 300475) PMID:24011989 PMID:31330203
- DAG1: green, (biallelic; Muscular dystrophy-dystroglycanopathy (congenital with brain and eye anomalies), type A, 9) PMID:25934851 PMID:29337005
- ALG14: green, (biallelic; Intellectual  developmental disorder with epilepsy, behavioral abnormalities, and coarse facies (IDDEBF), MIM#619031; Myopathy, epilepsy, and progressive cerebr)
- AP1B1: green, (biallelic; Intellectual disability; enteropathy) PMID:31630788 PMID:31630791
- NFXL1 (nuclear transcription factor, X-box binding like 1): amber, (biallelic; Syndromic disease (MONDO:0002254), NFXL1-related) PMID:40430072 PMID:41024252
- PCLO: green, (biallelic; Pontocerebellar hypoplasia, type 3, MIM#608027) PMID:25832664 PMID:40661989
- COQ4: green, (biallelic; Coenzyme Q10 deficiency, primary, 7, MIM# 616276; neonatal encephalomyopathy-cardiomyopathy-respiratory distress syndrome MONDO:0014562) PMID:34656997
- CTSD: green, (biallelic; neuronal ceroid lipofuscinosis MONDO:0016295)
- MOGS: green, (biallelic; Congenital disorder of glycosylation, type IIb, MIM# 606056) PMID:31925597 PMID:30587846
- FIG4: green, (biallelic; Charcot-Marie-Tooth disease MONDO:0015626) PMID:32385905 PMID:34122524
- AP1G1: green, (both monoallelic and biallelic; Usmani-Riazuddin syndrome, autosomal dominant, MIM# 619467; Usmani-Riazuddin syndrome, autosomal recessive, MIM# 619548) PMID:34102099
- UNC13D: red, (biallelic; Hemophagocytic lymphohistiocytosis, familial, 3; OMIM #608898)
- VANGL1 (VANGL planar cell polarity protein 1): red, (monoallelic; Caudal regression syndrome, OMIM #600145; {Neural tube defects, susceptibility to}, OMIM #182940)
- PCDH10: red, (monoallelic; Autism) PMID:27567313 PMID:18621663
- KMT2D (lysine methyltransferase 2D): green, (monoallelic; Kabuki syndrome 1, MIM# 147920; KMT2D-associated syndrome) PMID:31949313
- SATB1: green, (monoallelic; Kohlschutter-Tonz syndrome-like, MIM# 619229; Developmental delay with dysmorphic facies and dental anomalies, MIM# 619228) PMID:33057194 PMID:33513338
- MMUT: green, (biallelic; Methylmalonic aciduria, mut(0) type, MIM# 251000) PMID:20301409 PMID:37420116
- KCNA3: green, (monoallelic; Neurodevelopmental disorder, MONDO:0700092, KCNA3-related) PMID:37964487
- IQSEC1: green, (biallelic; Intellectual developmental disorder with short stature and behavioral abnormalities, MIM#	618687) PMID:31607425
- ERCC5: green, (biallelic; Cerebrooculofacioskeletal syndrome 3, MIM# 616570; MONDO:0014696) PMID:7951246 PMID:9096355
- SMARCB1: green, (monoallelic; Coffin-Siris syndrome 3 (MIM# 614608); MONDO:0015452) PMID:22426308 PMID:29907796
- LONP1: green, (both monoallelic and biallelic; CODAS syndrome, MIM#600373; mitochondrial disease (MONDO:0044970), LONP1-related) PMID:31636596 PMID:36353900
- OGDH: green, (biallelic; Oxoglutarate dehydrogenase deficiency, MIM# 203740) PMID:36520152 PMID:32383294
- CCND2: green, (monoallelic; Megalencephaly-polymicrogyria-polydactyly-hydrocephalus syndrome 3, MIM# 615938; Neurodevelopmental disorder, CCND2-related MONDO: 0700092)
- POLR3B: green, (both monoallelic and biallelic; POLR3B-related disorder MONDO:0700277; Charcot-Marie-Tooth disease, demyelinating, type 1I MIM#619742) PMID:33417887
- TREM2 (triggering receptor expressed on myeloid cells 2): red, (unknown; Polycystic lipomembranous osteodysplasia with sclerosing leukoencephalopathy 2; OMIM #618193)
- MAP2K4: green, (monoallelic; Neurodevelopmental disorder, MONDO:0700092) PMID:41480045
- SNORD118: amber, (biallelic; Leukoencephalopathy, brain calcifications, and cysts, MIM#614561) PMID:27571260
- EZH2: green, (monoallelic; Weaver syndrome MIM#277590) PMID:29244146 PMID:23865096
- LRRC7: green, (monoallelic; Intellectual developmental disorder, autosomal dominant 77, MIM# 621415) PMID:39256359
- TMEM67: green, (biallelic; Joubert syndrome 6, MIM# 610688; Meckel syndrome 3, MIM# 607361) PMID:16415887 PMID:17377820
- PIGF: red, (biallelic; Onychodystrophy, osteodystrophy, impaired intellectual development, and seizures syndrome, MIM# 619356) PMID:33386993
- RNF125: green, (monoallelic; Tenorio syndrome - MIM# 616260) PMID:25196541
- IBA57: green, (biallelic; Multiple mitochondrial dysfunctions syndrome 3, MIM#615330)
- DRG1: green, (biallelic; Tan-Almurshedi syndrome, MIM# 620641)
- SOS1: green, (monoallelic; Noonan syndrome 4, MIM# 610733) PMID:17143285 PMID:17143282
- NPRL2: green, (monoallelic; epilepsy, familial focal, with variable foci 2 (MIM#617116)) PMID:26505888 PMID:34376795
- JAG1: red, (monoallelic; Alagille syndrome 1, MIM#118450)
- SDCCAG8: green, (biallelic; Bardet-Biedl syndrome 16, MIM# 615993; MONDO:0014444) PMID:20835237 PMID:22626039
- IDH2 (isocitrate dehydrogenase (NADP(+)) 2): green, (monoallelic; mitochondrial disease MONDO:0044970) PMID:20847235 PMID:35359529
- ARHGEF6: red, (x-linked; MENTAL RETARDATION X-LINKED TYPE 46) PMID:11017088
- CORO1A (coronin 1A): red, (biallelic; Immunodeficiency 8, MIM#615401)
- CUL3: green, (monoallelic; Neurodevelopmental disorder with or without autism or seizures, MIM# 619239; Global developmental delay) PMID:32341456
- CHD5: green, (monoallelic; Intellectual disability; Epilepsy) PMID:33944996
- BMPER: red, (biallelic; Diaphanospondylodysostosis, MIM#608022)
- ASTN1: green, (biallelic; Neurodevelopmental disorder (MONDO:0700092), ASTN1-related) PMID:29706646 PMID:27431290
- MRTFB: amber, (monoallelic; Neurodevelopmental disorder (MONDO:0700092), MKL2-related)
- ATR: green, (biallelic; Seckel syndrome 1, MIM# 210600)
- NDUFAF1: green, (biallelic; Mitochondrial complex I deficiency, nuclear type 11, MIM#618234) PMID:17557076 PMID:21931170
- ANK2: green, (monoallelic; Complex neurodevelopmental disorder, MONDO:0100038) PMID:22542183 PMID:25363768
- ALG2 (ALG2 alpha-1,3/1,6-mannosyltransferase): green, (biallelic; Myasthenic syndrome, congenital, 14, with tubular aggregates, MIM# 616228; Congenital disorder of glycosylation, type Ii, MIM# 607906)
- TRAF7: green, (monoallelic; Cardiac, facial, and digital anomalies with developmental delay; OMIM #618164)
- BCAT1: red, (biallelic; Neurodevelopmental disorder (MONDO:0700092), BCAT1-related) PMID:41029903
- KDM5C: green, (x-linked; Intellectual developmental disorder, X-linked syndromic, Claes-Jensen type MIM# 300534; MONDO:0010355) PMID:15586325 PMID:32279304
- TBCE: green, (biallelic; Encephalopathy, progressive, with amyotrophy and optic atrophy MIM:617207; Hypoparathyroidism-retardation-dysmorphism syndrome MIM:241410) PMID:27666369 PMID:17699660
- PITRM1: green, (biallelic; Spinocerebellar ataxia-30 (SCAR30), MIM#619405; intellectual disability) PMID:26697887 PMID:29764912
- ACOX2: red, (biallelic; Bile acid synthesis defect, congenital, 6 - 617308) PMID:27647924 PMID:27884763
- SNX14 (sorting nexin 14): green, (biallelic; Spinocerebellar ataxia, autosomal recessive 20 (MIM#616354)) PMID:25439728 PMID:25848753
- CFHR3: red, (both monoallelic and biallelic; Hemolytic uremic syndrome, atypical, susceptibility to, MIM#235400)
- KIF7: green, (biallelic; acrocallosal syndrome MONDO:0008708; KIF7-related ciliopathy MONDO:0800463) PMID:20301500
- PRUNE1 (prune exopolyphosphatase 1): green, (biallelic; Neurodevelopmental disorder with microcephaly, hypotonia, and variable brain anomalies , MIM#617481) PMID:26539891 PMID:28334956
- LIG4: green, (biallelic; LIG4 syndrome, MIM# 606593) PMID:16088910 PMID:9823897
- UGT1A1: red, (biallelic; Crigler-Najjar syndrome, type I, OMIM #218800; Crigler-Najjar syndrome, type II, OMIM #606785)
- NFIC: green, (monoallelic; Neurodevelopmental disorder, MONDO:0700092, NFIC-related) PMID:42498698
- PIGY: amber, (biallelic; Hyperphosphatasia with mental retardation syndrome 6, MIM# 616809) PMID:26293662
- OCLN: green, (biallelic; Pseudo-TORCH syndrome 1, MIM#251290) PMID:20727516 PMID:32240828
- COASY: green, (biallelic; Neurodegeneration with brain iron accumulation 6 615643; Pontocerebellar hypoplasia, type 12 618266) PMID:24360804 PMID:30089828
- KCND1: green, (x-linked; neurodevelopmental disorder MONDO:0700092, KCND1-related) PMID:38772379
- ACADM (acyl-CoA dehydrogenase medium chain): green, (biallelic; Acyl-CoA dehydrogenase, medium chain, deficiency of, MIM# 201450)
- MTHFR: green, (biallelic; Homocystinuria due to MTHFR deficiency MIM#236250; Disorders of folate metabolism and transport) PMID:27604308 PMID:7920641
- HERC2: green, (biallelic; Mental retardation, autosomal recessive 38, MIM# 615516) PMID:23065719 PMID:23243086
- METAP1: red, (biallelic; Intellectual disability, aggression, neurodevelopmental delay) PMID:32764695
- ZFP57: red, (monoallelic; {Diabetes mellitus, transient neonatal, 1}; OMIM# 601410)
- SMC6: amber, (biallelic; Neurodevelopmental disorder, MONDO:0700092, SMC6-related)
- GAN: red, (biallelic; Giant axonal neuropathy-1, MIM# 256850)
- RICTOR: green, (monoallelic; Neurodevelopmental disorder MONDO:0700092, RICTOR-related) PMID:39738822
- EIF2S3: green, (x-linked; MEHMO syndrome, MIM# 300148) PMID:23063529 PMID:27333055
- CRBN: amber, (biallelic; Intellectual developmental disorder, autosomal recessive 2, MIM# 607417) PMID:15557513 PMID:28143899
- PAN2 (poly(A) specific ribonuclease subunit PAN2): green, (biallelic; Developmental delay with variable cardiac and renal congenital anomalies and dysmoprhic facies, MIM# 621384) PMID:29620724
- ALG9: green, (biallelic; Congenital disorder of glycosylation, type Il, MIM#608776) PMID:28932688
- GTF2IRD1: red, (unknown) PMID:31418010
- PACS1: green, (monoallelic; Schuurs-Hoeijmakers syndrome (MIM# 615009)) PMID:26842493 PMID:23159249
- SET: green, (monoallelic; Intellectual developmental disorder, autosomal dominant 58, MIM#618106; intellectual disability, autosomal dominant 58, MONDO:0020847) PMID:29688601 PMID:29907757
- PNKP: green, (biallelic; Microcephaly, seizures, and developmental delay, MIM#613402) PMID:23224214 PMID:20118933
- SNRPA: red, (biallelic; no OMIM # yet)
- AGTR2: red, (x-linked; X-linked complex neurodevelopmental disorder MONDO:0100148)
- THG1L: amber, (biallelic; Spinocerebellar ataxia, autosomal recessive 28 - 618800; Epilepsy) PMID:33682303
- MAB21L1 (mab-21 like 1): green, (biallelic; Cerebellar, ocular, craniofacial, and genital syndrome	MIM#618479) PMID:30487245 PMID:27103078
- UNC13A: green, (both monoallelic and biallelic; Neurodevelopmental disorder with speech delay, movement abnormalities, and seizures, MIM# 621456; Neurodevelopmental disorder with hypotonia, epilepsy, and abse) PMID:27648472 PMID:28192369
- SATB2 (SATB homeobox 2): green, (monoallelic; Glass syndrome, MIM# 612313; MONDO:0100147) PMID:29023086 PMID:28151491
- FBXL4: green, (biallelic; Leigh syndrome MONDO:0009723) PMID:28383868
- EML1: green, (biallelic; Band heterotopia (MIM# 600348)) PMID:31710781
- MSL2: green, (monoallelic; Karayol-Borroto-Haghshenas neurodevelopmental syndrome, MIM# 620985) PMID:31332282 PMID:33057194
- VPS33B (VPS33B late endosome and lysosome associated): green, (biallelic; Arthrogryposis, renal dysfunction, and cholestasis 1; OMIM #208085) PMID:30561130
- MAST3: green, (monoallelic; Developmental and epileptic encephalopathy 108, MIM#620115) PMID:34185323 PMID:35095415
- SPNS1: green, (biallelic; Lysosomal disorder, SPNS1-related, MONDO:0002561) PMID:40608416 PMID:38451736
- SLC17A5 (solute carrier family 17 member 5): green, (biallelic; Sialic acid storage disorder, infantile, MIM# 269920) PMID:10581036 PMID:10947946
- CACNA2D2: green, (biallelic; Cerebellar atrophy with seizures and variable developmental delay, MIM#618501) PMID:23339110 PMID:24358150
- LZTR1: green, (both monoallelic and biallelic; Noonan syndrome 10, MIM#616564; Noonan syndrome 2, MIM#605275)
- EIF3F: green, (biallelic; Mental retardation, autosomal recessive 67, MIM#	618295) PMID:30409806 PMID:33736665
- RAB11A: green, (monoallelic; Neurodevelopmental disorder MONDO:0700092, RAB11A-related) PMID:29100083 PMID:33875846
- PIGC: green, (biallelic; Glycosylphosphatidylinositol biosynthesis defect 16, MIM# 617816) PMID:27694521 PMID:32707268
- SZT2: green, (biallelic) PMID:23932106 PMID:30560016
- GNA14: red, (unknown)
- FBXW11: green, (monoallelic; Neurodevelopmental, eye, jaw, and digital syndrome (NDEJD), MIM#618914; Intellectual disability)
- WAC: green, (monoallelic; Desanto-Shinawi syndrome 616708) PMID:26264232 PMID:26757981
- RELN: green, (both monoallelic and biallelic; Lissencephaly 2 (Norman-Roberts type), MIM# 257320) PMID:35769015 PMID:29671837
- CELF2: green, (monoallelic; Developmental and epileptic encephalopathy 97, MIM#619561) PMID:33131106
- B4GALT1 (beta-1,4-galactosyltransferase 1): green, (biallelic; Congenital disorder of glycosylation, type Iid, MIM#607091) PMID:11901181 PMID:30653653
- TRAPPC12: green, (biallelic; Encephalopathy, progressive, early-onset, with brain atrophy and spasticity, MIM#617669) PMID:28777934
- WDR47: green, (biallelic; Complex neurodevelopmental disorder MONDO:0100038, WDR47-related) PMID:39609633
- OGDHL: green, (biallelic; Yoon-Bellen neurodevelopmental syndrome, MIM# 619701; Neurodevelopmental disorder featuring epilepsy, hearing loss and visual impairment)
- GLIS3 (GLIS family zinc finger 3): green, (biallelic; Diabetes mellitus, neonatal, with congenital hypothyroidism, MIM#610199) PMID:21139041
- FOLR1: green, (biallelic; Neurodegeneration due to cerebral folate transport deficiency, MIM# 613068) PMID:19732866 PMID:30420205
- MAP4K4: green, (monoallelic; RASopathy, MONDO:0021060, MAP4K4-related) PMID:37126546
- SLC31A1: green, (biallelic; Neurodegeneration and seizures due to copper transport defect, MIM# 620306) PMID:36562171
- HDAC2: green, (monoallelic; Neurodevelopmental disorder (MONDO:0700092), HDAC2-related) PMID:30806031 PMID:27620904
- PHACTR1: green, (monoallelic; Epileptic encephalopathy, early infantile, 70, MIM# 618298; PHACTR1-associated neurodevelopment disorder) PMID:30256902 PMID:28135719
- EIF2AK1: red, (monoallelic; Intellectual disability; white matter abnormalities) PMID:32197074
- MANF: amber, (biallelic; Diabetes, deafness, developmental delay, and short stature syndrome, MIM# 620651) PMID:26077850 PMID:33500254
- CCT3: green, (monoallelic; neurodevelopmental disorder MONDO:0700092, CCT3-related) PMID:39480921
